Compounds and their targets, Probes & Drugs
Organism: Homo sapiens

PD144960: MDM2 (biochemical pActivity 4.93)
PD144952: MDM2 (biochemical pActivity 5.0)
PD144940: MDM2 (biochemical pActivity 5.05)
PD146462: MDM2 (biochemical pActivity 5.07)
PD147384: MDM2 (biochemical pActivity 5.07)
PD147322: MDM2 (biochemical pActivity 5.08; cellular pActivity 4.56)
PD144939: MDM2 (biochemical pActivity 5.09)
PD147753: MDM2 (biochemical pActivity 5.12); TP53 (biochemical pActivity 5.12)
PD120629: MDM2 (biochemical pActivity 5.13)
PD147884: MDM2 (biochemical pActivity 5.13); TP53 (biochemical pActivity 5.13)
PD144942: MDM2 (biochemical pActivity 5.17); TP53 (biochemical pActivity 5.62)
PLSQETFSDLWKLLPEN-NH2: MDM2 (biochemical pActivity 5.18)
MMRi64: MDM2 (biochemical pActivity 5.18); MDM4 (biochemical pActivity 4.96)
PD146055: MDM2 (biochemical pActivity 5.2)
PD147911: MDM2 (biochemical pActivity 5.2); TP53 (biochemical pActivity 5.2)
RO2468: MDM2 (biochemical pActivity 5.24)
PD147636: MDM2 (biochemical pActivity 5.25)
PD144976: MDM2 (biochemical pActivity 5.27)
PD147350: MDM2 (biochemical pActivity 5.27)
NU-8231: MDM2 (biochemical pActivity 5.28; cellular pActivity 5.28); TP53 (biochemical pActivity 5.28; cellular pActivity 5.28)
PD144950: MDM2 (biochemical pActivity 5.36)
PD120641: MDM2 (biochemical pActivity 5.37)
PD145992: MDM2 (biochemical pActivity 5.44)
PD147519: MDM2 (biochemical pActivity 5.44)
PD144954: MDM2 (biochemical pActivity 5.45)
PD232233: MDM2 (biochemical pActivity 5.48)
PD147094: MDM2 (biochemical pActivity 5.48); TP53 (biochemical pActivity 5.48)
PD145644: MDM2 (biochemical pActivity 5.55)
ASTX295: MDM2 (biochemical pActivity 5.56)
PD146516: MDM2 (biochemical pActivity 5.57)
PD147600: MDM2 (biochemical pActivity 5.57)
PD147774: MDM2 (biochemical pActivity 5.57); TP53 (biochemical pActivity 5.57)
PD146119: MDM2 (biochemical pActivity 5.58)
PD146574: MDM2 (biochemical pActivity 5.6); TP53 (biochemical pActivity 5.6)
PD145258: MDM2 (biochemical pActivity 5.62)
Nutlin-1: MDM2 (biochemical pActivity 5.62); TP53 (biochemical pActivity 5.62)
PD147052: MDM2 (biochemical pActivity 5.62); TP53 (biochemical pActivity 5.62)
PD145827: MDM2 (biochemical pActivity 5.64); TP53 (biochemical pActivity 5.64)
PD147422: MDM2 (biochemical pActivity 5.64); TP53 (biochemical pActivity 5.64)
PD144449: MDM2 (biochemical pActivity 5.67)
